Set: E2F1 human tf ARCHS4 coexpression
Species: Homo sapiens
Database: Enrichr library ARCHS4 TFs Coexp
Set type: genes whose expression correlates most with the named gene across public RNA-seq samples
Resource: http://amp.pharm.mssm.edu/archs4

Genes (299):
ABCF3, ADRM1, AHCY, AK8, AKT1, ALYREF, ANKRD52, ANP32A, APEH, APH1A, ARHGDIA, ATAD2, ATAD3A, ATF4, ATXN2L, BLTP2, BOP1, BSG, BYSL, C1orf74, CAD, CAPN15, CARM1, CCAR2, CCDC86,
CCNF, CCT3, CCT7, CDC20, CDC25A, CDC6, CDCA4, CDCA5, CDK16, CDK2, CDT1, CENPB, CHAF1A, CHERP, CHTF18, CLN6, CLPTM1L, CLUH, CPSF1, CPSF7, CYC1, DAZAP1, DCAF15, DDX11, DDX39A,
DDX54, DHFR, DHX37, DHX9, DNAAF5, DTL, DUS1L, DYNC2I2, EDC4, EEF2, EFTUD2, EIF3B, EIF3C, EIF4G1, EIF4H, EIF5A, EMD, ENTR1, ERF, ESPL1, FANCA, FANCI, FBH1, FBXL19, FEN1,
FKBP4, FNTB, FOXM1, FTSJ1, FUS, GALE, GANAB, GATAD2A, GCN1, GTF3C1, GTF3C5, H2AX, HASPIN, HCFC1, HDGF, HIRA, HNRNPAB, HNRNPF, HNRNPL, HNRNPUL1, HROB, ICMT, ILF3, INCENP, INPPL1,
INTS1, IPO4, IQGAP3, IRAK1, IRF2BP1, KDM5C, KHSRP, KIF17, KIF22, KIF2C, KIFC1, KPNB1, LIG1, LMNB1, LMNB2, LONP1, LRFN4, LRRC45, MAZ, MBD3, MCM2, MCM3, MCM4, MCM6, MCM7,
MDC1, MEPCE, MKI67, MRPL12, MRPL4, MTA1, MTA2, MYBBP1A, MYBL2, MYO19, NACC1, NCAPD2, NCAPD3, NCAPG2, NCLN, NDOR1, NELFB, NEMP1, NME2, NOC2L, NONO, NOP14, NOP9, NPM3, NSD2,
NSUN2, NT5DC2, NUP188, NUP205, NUP210, PA2G4, PAQR4, PARP1, PCNA, PCNX3, PDCD11, PES1, PGAM5, PHB2, PHF19, PKM, PKMYT1, PKN1, PKN3, POFUT1, POLD1, POLD2, POLE, POM121, PPIA,
PPM1G, PPP1R14B, PPP5C, PPP6R1, PRELID1, PRKCSH, PRKDC, PRMT1, PRPF19, PRPF8, PRRC2A, PSMD3, PTBP1, PUF60, PYCR1, QSOX2, RABL6, RAD54L, RALY, RANBP1, RANGAP1, RAVER1, RBM42, RCC1, RCC2,
RECQL4, RFWD3, RNF40, RP11-23F23.3, RPL7A, RPL8, RPS2, RRM2, RRP1B, SAE1, SAPCD2, SCAF1, SCRIB, SENP3, SERBP1, SETD1A, SF3A2, SF3B2, SF3B3, SF3B4, SHMT2, SIGMAR1, SLC1A5, SLC25A10, SLC39A1,
SLC4A2, SLC7A1, SMARCD1, SMARCD2, SMC1A, SMG5, SMPD4, SND1, SNRNP200, SNRPA, SNRPB, SPAG5, SPINDOC, SRM, SRRT, SRSF1, SSRP1, STIP1, STK25, STRN4, SYMPK, SZRD1, TACC3, TAF6, TCF19,
TCF3, TCOF1, TELO2, TFDP1, TFIP11, THOP1, TICRR, TIMELESS, TK1, TKT, TMEM109, TMEM201, TMPO, TOMM40, TONSL, TPX2, TRAF7, TRAP1, TRIM28, TRMT61A, TTLL12, TUBA1B, TUBB, TUFM, TYMS,
U2AF2, UBA1, UBE2M, UBE2S, UBTF, UPF1, UQCRC1, URB2, USP5, VARS1, VN2R19P, VPS26B, WDR5, XPO5, XRCC3, YBX1, YKT6, ZBTB12, ZMYND19, ZNF367, ZNF512B, ZNF598, ZNF768, ZWINT
